GO term: alditol phosphate metabolic process
Species: Saccharomyces cerevisiae S288C
Database: Gene Ontology annotations
Description: The chemical reactions and pathways involving alditol phosphates, any phosphorylated polyhydric alcohol derived from the acyclic form of a monosaccharide by reduction of its aldehyde or keto group to an alcoholic group.
Identifier: GO:0052646
Synonyms: alditol phosphate metabolism
Parent terms: is a organophosphate metabolic process; is a carbohydrate derivative metabolic process
Child terms with annotated genes: glycerol-3-phosphate metabolic process (4)
Aspect: biological process
Evidence codes: IMP mutant phenotype

Genes annotated directly (1):
- PYP1 (putative phosphoric monoester hydrolase): involved in, IMP PMID:30240188

Further genes annotated to more specific terms (4):
GUT1, GUT2, GPD2, GPD1
